# chondrodysplasia punctata 2, X-linked dominant

Organism: Homo sapiens
Source: GenCC gene-disease validity submissions

Genes (1):
- EBP (EBP cholestenol delta-isomerase): definitive (x-linked, Illumina) PMID:10391218 PMID:11309666

Identifier: MONDO:0026782
